Organism: Homo sapiens
Source: MSigDB 2026.2.Hs, Human Phenotype Ontology

Members (6):
- AGR2 (anterior gradient 2, protein disulphide isomerase family member)
- CFAP74 (cilia and flagella associated protein 74)
- DAW1 (dynein assembly factor with WD repeats 1)
- DNAAF4 (dynein axonemal assembly factor 4)
- FLT3LG (fms related receptor tyrosine kinase 3 ligand)
- RELB (RELB proto-oncogene, NF-kB subunit)

Gene set: HP_CHRONIC_COUGH
Chronic cough. A persistent cough, defined as a cough lasting longer than eight weeks in adults or longer than four weeks in children. [PMID:29094873]
Exact source: HP:0034315
